# PRKAA1

Organism: Homo sapiens
Source: Enrichr library BioPlex 2017
Set type: proteins that physically interact with the named protein or belong to its complex
Resource: http://bioplex.hms.harvard.edu/

Genes (12):
- CCKBR (cholecystokinin B receptor)
- CUTA (cutA divalent cation tolerance homolog)
- DCLRE1C (DNA cross-link repair 1C)
- MCL1 (MCL1 apoptosis regulator, BCL2 family member)
- PHKG2 (phosphorylase kinase catalytic subunit gamma 2)
- PRKAB1 (protein kinase AMP-activated non-catalytic subunit beta 1)
- PRKAB2 (protein kinase AMP-activated non-catalytic subunit beta 2)
- PRKAG1 (protein kinase AMP-activated non-catalytic subunit gamma 1)
- PRKAG2 (protein kinase AMP-activated non-catalytic subunit gamma 2)
- PRKAG3 (protein kinase AMP-activated non-catalytic subunit gamma 3)
- STIM2 (stromal interaction molecule 2)
- TRAK2 (trafficking kinesin protein 2)
